GO term: ethanolamine transport
Species: Xenopus laevis
Database: Gene Ontology annotations
Description: The directed movement of ethanolamine into, out of or within a cell, or between cells, by means of some agent such as a transporter or pore. Ethanolamine (2-aminoethanol, monoethanolamine) is an amino alcohol that occurs widely in living organisms as a constituent of certain types of phospholipids, such as phosphatidylethanolamine.
Identifier: GO:0034229
Synonyms: 2-aminoethanol transport; monoethanolamine transport
Parent terms: is a amine transport; is a organic hydroxy compound transport
Aspect: biological process
Evidence codes: ISS sequence or structural similarity

Genes annotated directly (2):
- slc44a1.L (solute carrier family 44 (choline transporter), member 1 L homeolog): acts upstream of or within, ISS
- slc44a2.L (solute carrier family 44 (choline transporter), member 2 L homeolog): acts upstream of or within, ISS
